Gene set: HS281T
Species: Homo sapiens
Database: Harmonizome dataset CCLE Cell Line Gene Expression Profiles
Set type: cell line
Association: gene-cell line associations by differential expression of gene across cell lines
Measurement: gene expression by microarray

High expression (234):
ENPP1 ADGRG7 DDAH1 PTPRB TNS1 HAS2 KIAA1549L GREM1 SULF1 EPG5 CORO1C METRNL RGMB KCNK2 PDCD1LG2 SEPTIN11 SLC8A1 CCDC80 SSTR1 KRTAP4-12 GPR176 DSEL RCN3 DNAJB4 PLD5
WDR1 CAVIN1 LMO7 COL10A1 ACTN1 ILK MXRA8 NTM TMEM200A FGF5 ARHGAP1 CCIN KCTD10 MYO1C OSR1 CLIC4 FGF2 DOK5 CCND1 TPM4 CTSK ADAMTSL1 EDIL3 GOPC TPM2
TMEM263 MSRB3 LASP1 SH3PXD2A GRAMD2B FAP KCTD20 LMOD1 NRXN3 CREB3L1 ARSB NAGK IGFBP5 CKAP4 ZYX HTR1F CREB3 RGS4 MICU3 TAGLN SSR3 LPP SEC31A OPN1SW ITGA5
SEMA7A FRMD6 KLF12 RALA COL6A3 AK5 KCNQ5 LAYN HERC4 OPCML SEL1L2 TMEM47 PLXNA3 EVA1B SPHK1 GNAI2 DCTN1 MAP3K7CL PRRX1 P4HA3 EMILIN1 SYNE1 SNTB2 FN1 HCFC2
RNH1 PEA15 CAP1 SGCD CITED2 CHRM2 ARPC4 PPP1R12A HERC3 SCUBE3 NAV3 TRPC6 ASPN MARCKS PIP5K1C DCLK2 TSLIG3A DDR2 SPON2 ABI3BP ATP2B4 HOXC8 NLRP10 MYH9 LOX
TCP11L1 LRP1 CDK15 SLC20A2 LNPK SCN8A TLN1 NEGR1 COL6A2 FLNA VEGFC KRTAP1-1 PLA2G15 CNTNAP1 WSB2 DHDDS OXTR FLNC MICAL2 SPRYD3 ARHGAP22 FAM114A1 KRT34 SYNC SEC23A
INHBA NIPAL3 ERMN ARMH4 CALD1 CALU CLDN11 MYADM PRKG1 ACTA2 ACAN SOCS5 THBS1 NEFM COL6A6 TWSG1 TNFSF4 ENTPD4 MACIR CHSY3 KIF26B PEAK1 RAP1GDS1 STAM2 VPS53
SEPTIN2 APPL2 PDLIM5 CDH11 SEC22B NEK7 SH2D5 ADRA1D CBLB SEC24D KDELR3 ANXA6 CLMP ITGBL1 POSTN TMEM119 PKD2 SERPINE1 TRAM2 ANTXR2 LTBP2 BMPER IFIT5 CNTN3 PICALM
ANO10 HAPLN1 MIR31HG EHD2 CPXM2 RAB1A PRR16 FBN1 SCARB2 EBF2 GLT8D2 MYL9 KIF5B SLIT2 OLFML3 NTF3 VCAN SLC39A13 CCBE1 BACE1 YIPF5 FBN2 FRMPD4 PTPN14 GAS6
IRAG1 GRIA3 AZGP1P1 RAB3B NKAPL NEXN FBLN5 FGF1 DOCK5

Low expression (237):
OR2J2, FAM117B, MPO, C11orf40, VWDE, CHD7, FAM209B, METTL25B, KRT35, RNF44, ZSCAN20, SLC12A7, TLR7, SCARB1, STX19, RSPH1, NR2E1, SCNN1G, SERPINF2, POU2F1, STAMBP, PAIP2, TMEM132E, THAP9, ZFP14,
ERICH4, TP53AIP1, DCDC2, MAPKAPK5-AS1, DIO1, DHDH, SMIM2-AS1, HCK, DLX4, NOP53, CCR6, SPEN-AS1, PHOSPHO2, NEU2, PKD1L2, EDNRB, COA5, IL26, SCN2B, ARMC2, PIK3C2B, ZSCAN2, MIA2, LOC100507316, GIMAP7,
VSIG2, TRBV7-8, LINC00347, C12orf76, TBC1D31, LOC100507599, ZBTB8B, WSCD2, POLR2H, TET3, SLC13A2, SLC2A4, ALDH1A2, UBXN1, MRPL49, KCNQ3, MYLIP, PLA2G7, LOC284837, RNF114, TFR2, GUSB, FLT4, LOC100294362, ENO1-AS1,
TBC1D8, SPTBN2, TUBD1, NGB, LOC100506489, MARCHF11, C19orf48P, IGSF22, TIGD3, BMP8B, TERT, HES7, TMEM79, MAGEB2, SNORA71B, RAD9A, NHLH2, SFTA3, DEPDC4, SLC51B, LINC00473, RAB40A, COL4A4, LOC100128176, POU2F3,
INTS6-AS1, C14orf93, MAGEC3, CCNB1IP1, SYCE2, FBXO24, MUC4, LMOD3, NKAIN2, ANKZF1, KBTBD3, F11, OIT3, SPX, KCNC2, LIPT1, RPS16, AOC3, SHCBP1L, DRD4, IZUMO2, TMEM186, LOC100507654, DKFZP586I1420, PCBP3,
KLHL31, ALPK3, LETMD1, IGLV3-19, ADGRL1, ADD2, ZBED3, LOC100506236, DHRS13, MYCN, PCP2, MIR600HG, NOXO1, PLVAP, DTNB, PIM3, RMI2, B4GALNT3, C11orf16, PET117, TMCO5A, CDK5RAP1, VTN, PROM1, CADM4,
PCDH8, NT5C3A, C6orf136, DPH7, HES6, RAG2, SNTG1, MRPS30, GGCT, TAF4, MAPT-AS1, TRPV6, SOX8, MLNR, DGKD, TRAPPC6A, LOC644656, MAP3K21, P2RY13, AIFM3, SOX14, METTL16, KCNF1, RBBP4, ACVR2B,
C20orf181, PLLP, AFG2B, TTC32, APOF, RPS19, RERGL, SPTSSA, SCT, CLCA4, MUTYH, TNNI1, APOL4, ZNF687, PCYT1B, RALGPS1, TP53TG5, RTN4RL1, CYP7A1, PHF10, MTFP1, SNAI3, DKK4, DNAI7, IL18R1,
TPPP2, SPDYE1, SACK1C, ZNF107, ENO3, ZIM3, SLC9A3-OT1, HKDC1, MIF4GD, SACK1E, AHCY, FOXH1, RFX4, TTLL6, DRC12, ECH1, DEPDC1B, USP9Y, AKAP1, BFSP1, VMO1, SLC34A2, ZC3H8, FANCC, FGFR4,
TRAV9-2, DBNDD1, ANKRD45, FBXW4P1, TASP1, FANCL, NMNAT3, COA1, RPL35A, SRRM5, GRM4, STRBP
